# POU5F1B (POU class 5 homeobox 1B)

Organism: Homo sapiens
Source: ChEA3 tissue library, prostate
Content: genes co-expressed with the factor in samples of this tissue

Co-expressed genes (300):
ANXA13, C8orf34, EFCAB6, STARD8, SPEF2, ZNF670-ZNF695, KCNV1, ARHGAP28, LIN28A, ZNF347, RP11-386I23.1, TMEM213, CCDC30, WHAMMP2, LDHAL6CP, OR4A14P, CFAP97D1, GLIPR1L2, EYS, SLC1A6, EPS15P1, PDE6A, FTO, MCF2L2, DNAH7,
SCN3B, RP11-455G16.1, TOGARAM2, IL12RB1, ZNF101, RP11-307A17.2, RP11-153M7.3, ASPA, LRRC74B, ZNF843, RP5-1000K24.2, ASB3, NIBAN3, RP11-484L7.2, TEX9, SPATA6L, SHC4, ZNF826P, PRDM7, SAG, DELEC1, ODF2L, CTCFL, SLC4A8, PCDHA4,
ZBTB8B, OLA1P3, NXNL2, KIAA2012, SPP2, FAM227A, KCNA7, TCEANC2, GYG2P1, ATCAY, ABCA9, RP11-111M22.2, RPH3A, SULT1C5P, CYB5R5, TTC34, ZNF527, ANKS4B, TMC2, RGS22, CSF2RA, FOXL2NB, NANOG, UGGT2, KLHL6,
CCL28, CYSLTR1, RGR, GALR1, CCDC158, VNN3P, IZUMO1, ZNF470, GNRHR2, HTN1, HTN3, KLF8, TMEM45A, IRAK1BP1, ZNF200, ITK, ACTR3C, KLHL33, NPAP1, ZNF233, ZNF321P, LRRD1, RP11-959I15.1, CHST6, SCRG1,
ZNF675, CACNG8, TESPA1, FGGY, POLN, CA5A, FRK, ADCY2, RP11-560A7.1, LRRC57, SULT1B1, BLOC1S6, DRC8, CFAP54, C12orf60, ARHGAP22, CTC-281F24.3, POU5F2, TRIM73, SUCLG2P4, ZFP14, SZT2, ATP10B, SLC24A4, ZNF333,
ZNF850, MROH2B, RP11-10O17.1, AK9, XKR4, ZBTB8A, C4BPB, CHRM5, ASB4, TNIP3, ZNF440, RDH16, ALG11, AP4S1, TBC1D8B, KIR3DX1, IGFL4, CD3G, C4orf36, OPRD1, TPH2, YWHAQP5, GSG1, PCCA, OPRM1,
CES3, CTD-2542C24.2, ZDHHC15, RP11-1082L8.1, GADL1, ZNF568, SFT2D2, NARS1P2, TMEM266, LCLAT1, MEFV, ANKRD36BP2, AL023806.1, MYOM3, RP11-417J1.3, ALG14, ZNF665, TCTN1, CDH6, TCF23, IDO2, KIF6, ZNF169, AP004289.2, CTD-2554C21.2,
TSLIG3C, CLN5, ZNF667, MIPOL1, C5AR2, MORN3, CROCCP3, SLFN12L, WDPCP, RP5-1063M23.3, CDC20B, TBC1D32, HYKK, LINC02898, ZNF382, ZSCAN5A, HELB, RP11-44F14.1, PDZD9, C12orf76, CAPS2, NEDD4, SLC7A14, RPAP2, GIPR,
PCDHGA8, ZNF713, KYNU, NUGGC, FAM47E, AGO3, FBXW12, DRAXIN, IZUMO2, ABHD12B, CCDC125, SPATA31D5P, TMEM116, STK3, KCNS2, TCAF2, MED9, RP6-22P16.1, OR7D2, OLA1P2, SLC52A1, TAS2R4, ABCB5, TCEANC, FGF13,
AC112198.1, TM2D1, ZNF660, ZNF383, CYB5R4, SLC14A2, PCDHA10, KCNE4, GPR137C, CHP2, SEC14L5, FAM228B, RP11-1E11.2, CRX, KIAA1328, ZNF506, ARHGAP15, TRIM22, ASTN2, TRMT9B, HCAR1, C2orf92, GPALPP1, KMO, RP4-808O4.2,
PCDHB9, KPNA5, LRIG2, TMEM236, ZNF793, RP5-994D16.11, ZNF519, ZNF844, RPS6KA5, ZNF37BP, ZNF490, INO80C, CASP10, CCDC148, ODF1, ZNF619, AP004289.1, TSSC2, GABPB2, SHANK1, ZNF439, NOPCHAP1, ZNF429, TBCK, HINFP,
RNF125, INTU, ZC3H12D, AC010886.2, AP002962.1, RP11-229P13.2, ZNF426, SLC27A5, COL28A1, FUT9, TUNAR, PCBD2, SLC35A3, CD209, AC008914.1, WTIP, MTO1, AC000367.1, EVI5, CCDC171, LRRTM4, MRPS17P1, CA5B, ZNF555, UPB1
